Organism: Homo sapiens
Source: Harmonizome dataset TargetScan Predicted Nonconserved microRNA Targets
Set type: microRNA
Association: target gene-microRNA associations predicted using nonconserved miRNA seed sequences
Measurement: association by computational motif search

Genes (509):
KCNH8 MYD88 KLB ZCCHC7 FRAS1 CRIPT ALDH1L2 EPHX4 MARCHF6 GART PLXDC1 COL5A3 COPRS AGR3 CFAP97D1 PPIC CREM VPS33B SBDS LSM11 GFOD2 PLEKHF2 NKAIN3 SPA17 KCNK1
KLHDC9 RNF138 PLG RBSN CCDC172 AKR1B15 CXCL12 MANEA RBAK ZNF83 TTC39B C18orf32 NSD3 NEDD9 GOLGB1 MROH9 FGF13 TM4SF1 SMIM10 ARHGEF6 PTGDR CENPP MCF2L2 MTMR12 CD44
MAP3K5 NCR3LG1 XPNPEP3 RHOU RBP4 PKLR BRAT1 CEACAM5 FIP1L1 YPEL5 PTCHD4 ZNF10 TSC22D1 RPL17-C18orf32 ATP13A1 ZNF398 VCF2 POLD4 BAG4 ZNF432 ANKRD27 ABHD17B C11orf58 TIMM8A RABIF
TSGA10 PCDHB7 BNIP5 LPCAT2 KRABD2 TMEM52B GLRA1 FAM228A B3GNT1 TPD52L3 ELMOD2 CNR2 DGKH LPGAT1 DHX33 OR2H1 PRH2 ITPRID1 UFM1 ZBTB1 PPIL6 IQCJ DISC1 KCNJ14 APOL4
APOL2 CD1C NCBP3 QTRT2 ZNF19 HERPUD2 C9orf57 OGN SLC24A1 ZNF697 SLC39A6 ARFGEF1 GFPT1 NRG4 UGT3A1 ARSD ACADL CALHM5 DEMA1 PRKCH F8 KIF9 CDS1 ANTXR1 ZNF79
HLA-G FSHR DTHD1 SPATA12 GALNS PWWP3B RAB11FIP5 XK FOXE1 KLC2 CMC2 TRAPPC13 AKAP8 RPAIN CTSC BTN2A1 TMPPE MYBL2 PLGLB1 CASP9 LUM SYS1 ANXA9 TMEM230 PLGLB2
DEFB132 KCTD10 ZFP36 NOMO1 CALU LRPPRC ARL6IP6 ABCB10 ATL3 NOMO3 ETS1 NEU1 CCDC186 CCDC71L LOC100130451 BMP2 HNF4G KRT14 SLC16A12 SLC35A3 RAMP3 IFT81 SLC12A7 ZNF853 GRHL3
GOLGA5 YAP1 ZNF229 CPA4 CLDN19 UBAP2 GDPD1 LIPA TRRAP ACTR2 TMEM131 CLDN10 NAA40 MYNN CEP164 VPS36 SP4 GYS1 STX12 ITCH TNFSF9 PCGF2 RNF170 ADRA2A HFE
ST8SIA5 CENPK UBE2A TMEM213 SNRPD3 HSPA12A ARMC10 NXPH2 ISCA1 CLCA4 DDX60L QKI ZDHHC2 STK26 ZNF780B SCCPDH MYOT NTAQ1 RTKN2 KIAA0825 MID2 NOL4L MAGT1 NUDT11 ISLR
MICAL3 PRKG2 DRC8 PMP2 TXNDC5 GBP5 BFSP2 DESI1 WT1 CRYBG1 LYN SH3GL2 ABRAXAS1 DMAC1 ZNF43 COPB1 ZNF518B ATP6V0A4 LYVE1 ZNF662 CCN1 LDHB GYG2 INHBB C9orf72
ADD2 NDRG2 CRY2 VPS4B CYB5B TPM3 NCBP2 LRTOMT PIM1 ANKDD1A ATRX PSMA8 SNX19 PRR15L XRCC2 ZNF843 ANPEP TOGARAM1 ZNF33A RIMS3 UBE2Q2 SEC22C PKHD1L1 SYTL2 GCNA
HSD11B1 OSBPL8 CALM2 TCIM GOLGA3 RSAD2 SNX18 TPMT CYP11B1 SERPINA10 JUP B3GALNT2 NUP153 C21orf91 PAX8 WDR5B ALKBH4 CCDC117 OCLN PANK1 ANK3 SUV39H1 C10orf105 HDAC9 LDB2
TTC39A CD53 PCDHB10 NUP210 TTC9C ZFP64 USP22 COBL PLEKHA1 RBM41 HIP1 PPM1D C2CD2 RIOX1 PATE2 IPO5 TMEM177 HLA-E MREG VPS26C PIP4P2 MRPL46 CENPBD1P TTN BAGE
C2CD5 PREPL TMEM14EP MDM4 PGCKA1 NR4A2 IFT140 EIF1 GORAB CNPY2 STK39 TARS1 TSFM HLA-DMB LYG1 PSG5 PSG2 GTF2H1 PTN RNF145 ARHGEF25 APOB ANKRD16 ZNF721 LYZ
SHISA9 UTY INSM1 PSG6 USP51 SPINT2 TMED7 CPD FEZ1 SLC19A4P CLIP1 SORCS2 MTMR3 KLF12 SERTM1 ZNF684 TTC7B VASH2 ATP8B3 ADORA2A FAM111A HYDIN TXNDC17 MYSM1 MRC1
ZNF764 COXFA4 SLC35A1 PRR18 LECT2 GPR155 PIK3R5 ZBED2 RCBTB1 TNFSF10 NAGS INTS10 ATP6AP2 RUNX3 KIDINS220 SYT6 USP6NL TMEM165 RNASE13 DOCK8 OTOR UNC80 RNF182 AKR1D1 SNX21
MXRA5 SAMD5 INSYN2A LRRC25 ZNF384 SUPT3H CLTA SHISA7 RPL36A-HNRNPH2 ALCAM PAPPA HNRNPH2 VIPAS39 NEK2 TAFA4 KPNA4 IL12A SEC22B NOS2 UBFD1 STEAP4 ETV3 COL25A1 OSBPL10 LEMD3
COL15A1 SEH1L ARID5B ARHGAP21 RAD50 TCHHL1 SLC2A10 CCZ1B SPTSSA SLC22A13 SFXN5 PBRM1 CR1 DCTD LANCL1 CALD1 MIS12 FRK KYAT3 KRT34 WARS2 STOX2 COLEC10 GHSR SCYL3
NEGR1 CCZ1 IL33R PXMP4 AKT1S1 NSG2 AADAC PLAAT5 ZNF772 GGCT CST9 TMEM50A ZNF695 MELTF LGMN INMT ZNF655 CFAP119 KCNA4 RNASEL CKMT2 BICRA SMPDL3A PMPCB WIZ
NAALAD2 VCL RPL37 UBQLN2 ZNF564 PLN ZSCAN30 ARCN1 PPP1R12A PASK CASK FGFBP2 BLOC1S4 AP4M1 RORC HTR1D SERBP1 TRPM8 FUNDC2 SERP1 ZNF148 TRA2A NRSN1 TASOR2 PIEZO2
NUDT21 MAX PTPN21 ARPP21 SAMHD1 USP54 BHLHE40 SLC6A20 ZXDB

Set: hsa-miR-4330
Link: http://www.targetscan.org/cgi-bin/targetscan/vert_70/targetscan.cgi?mirg=hsa-miR-4330
